# HP_ABNORMAL_CORONARY_ARTERY_ORIGIN

Organism: Homo sapiens
Source: MSigDB 2026.2.Hs, Human Phenotype Ontology

Abnormal coronary artery origin. Isolated abnormalities of the coronary artery origins. This may be in associated with other structural heart malformations but not the patterns of complex structural heart malformations which result in abnormal course of the coronary arteries. [HPO_CONTRIBUTOR:DDD_dbrown]

Members (6):
- NADSYN1 (NAD synthetase 1)
- CIROP (ciliated left-right organizer metallopeptidase)
- PLXND1 (plexin D1)
- TBX5 (T-box transcription factor 5)
- POLR1A (RNA polymerase I subunit A)
- LZTR1 (leucine zipper like post translational regulator 1)

Exact source: HP:0011636
